Organism: Pseudomonas aeruginosa PAO1
Source: Gene Ontology annotations
Aspect: molecular function
Evidence codes: IBA biological aspect of ancestor; IEA electronic annotation

Genes annotated directly (1):
- PA0387 (non-canonical purine NTP pyrophosphatase): enables, IBA; IEA

GO term: XTP diphosphatase activity
Catalysis of the reaction: XTP + H2O = XMP + H+ + diphosphate.
Identifier: GO:0036222
Synonyms: XTP pyrophosphohydrolase activity; XTPase activity
Parent terms: is a nucleoside triphosphate diphosphatase activity
